Organism: Rattus norvegicus
Source: Alliance of Genome Resources disease annotations
Evidence codes: IAGP association of genotype and phenotype; IEA electronic annotation

Associated genes (15):
- Ap3b1 (adaptor related protein complex 3 subunit beta 1): implicated via orthology, IEA based on Ap3b1 (Mmu)
- Ap3d1 (adaptor related protein complex 3 subunit delta 1): implicated via orthology, IEA based on Ap3d1 (Mmu)
- Bloc1s5 (biogenesis of lysosomal organelles complex 1 subunit 5): implicated via orthology, IEA based on Bloc1s5 (Mmu)
- Bloc1s6 (biogenesis of lysosomal organelles complex 1 subunit 6): implicated via orthology, IEA based on Bloc1s6 (Mmu)
- Dock7 (dedicator of cytokinesis 7): implicated via orthology, IEA based on Dock7 (Mmu)
- Dtnbp1 (dystrobrevin binding protein 1): implicated via orthology, IEA based on Dtnbp1 (Mmu)
- Hps1 (HPS1, biogenesis of lysosomal organelles complex 3 subunit 1): implicated via orthology, IEA based on Hps1 (Mmu)
- Hps3 (HPS3, biogenesis of lysosomal organelles complex 2 subunit 1): implicated via orthology, IEA based on Hps3 (Mmu)
- Hps4 (HPS4, biogenesis of lysosomal organelles complex 3 subunit 2): implicated via orthology, IEA based on Hps4 (Mmu)
- Hps5 (HPS5, biogenesis of lysosomal organelles complex 2 subunit 2): implicated via orthology, IEA based on Hps5 (Mmu)
- Lyst (lysosomal trafficking regulator): implicated via orthology, IEA based on Lyst (Mmu)
- Rab27a (RAB27A, member RAS oncogene family): implicated via orthology, IEA based on Rab27a (Mmu)
- Rab27b (RAB27B, member RAS oncogene family): implicated via orthology, IEA based on Rab27b (Mmu)
- Rab38 (RAB38, member RAS oncogene family): implicated, IAGP PMID:9250486
- Slc7a11 (solute carrier family 7 member 11): implicated via orthology, IEA based on Slc7a11 (Mmu)

Further genes annotated to more specific terms (12):
- Bloc1s1 (biogenesis of lysosomal organelles complex-1, subunit 1)
- Bloc1s2 (biogenesis of lysosomal organelles complex-1, subunit 2)
- Bloc1s3 (biogenesis of lysosomal organelles complex-1, subunit 3)
- Bloc1s4 (biogenesis of lysosomal organelles complex 1 subunit 4)
- Ccl5 (C-C motif chemokine ligand 5)
- Ccz1 (CCZ1 vacuolar protein trafficking and biogenesis associated)
- Cxcr4 (C-X-C motif chemokine receptor 4)
- Hps6 (HPS6, biogenesis of lysosomal organelles complex 2 subunit 3)
- Kxd1 (KxDL motif containing 1)
- Rabggta (Rab geranylgeranyltransferase subunit alpha)
- Snapin (SNAP-associated protein)
- Vps33a (VPS33A core subunit of CORVET and HOPS complexes)

Disease: platelet storage pool deficiency
Disorder characterized by a decrease or lack of platelet dense bodies in which the releasable pool of adenine nucleotides and 5HT are normally stored.
Identifier: DOID:2223
Synonyms: Acquired Storage Pool Disease; dense body defect; Familial Platelet Storage Pool Disease; platelet dense granule deficiency; Platelet granule deficiency disorder; platelet storage pool defect
Parent terms: is a blood platelet disease
Child terms with annotated genes: Hermansky-Pudlak syndrome (24)
